Organism: Homo sapiens
Source: ChEA3 tissue library, innate immunity
Content: genes co-expressed with the factor in samples of this tissue

Co-expressed genes (300):
SHC1P1, RIOK3P1, CTC-260E6.2, ANP32BP3, RP11-73B8.2, SOX14, RP11-574M7.2, BRD7P5, AC125238.2, OTX2, ACTR3P3, COP1P1, AC011242.5, NF1P12, FGF4, POLD2P1, AC009502.1, CCT4P1, HNRNPA1P18, HMGB1P12, VDAC1P10, RP11-129H15.4, PRPF38AP1, RP11-430C1.2, GAPDHP37,
RPS15AP9, RP1-136J15.5, BIRC8, HSPD1P8, TUBB4BP7, EIF5P1, AC006445.6, TUBB8P6, NPM1P43, RP11-329A14.2, ATP5F1BP1, POTEKP, EIF4A1P6, RP11-352B15.5, RP11-51C14.1, ATP5MC2P1, CTD-2538A21.1, RPL29P24, NPM1P8, ANP32BP1, KRT8P10, AP000619.6, SETP1, SALL4P7, KRT8P51,
RPSAP28, CTB-85P21.1, RP11-214N15.5, AF131215.1, RPL7P5, RP11-759L5.2, RP11-417L14.1, HSP90AB6P, RP5-1158E12.2, AC099535.4, ACTBL2, SLC25A5P5, RP3-406A7.1, RP11-147K6.2, RP11-471G13.2, MYL6P2, RP11-615I2.3, VTI1BP3, AC000077.2, RP6-29D12.3, LA16C-3G11.7, RPL4P3, KRT8P18, RPL12P21, RP11-384B12.2,
POU5F1P5, ARL2BPP2, CHCHD3P1, RP11-344H11.5, CTD-2122P11.1, RP11-538P18.1, SERBP1P6, EIF3LP3, RPL36AP6, RP11-204K16.1, RP11-697N18.1, RP11-958J22.2, RP4-803A2.1, COX5BP1, UBE2L4, RPL17P51, PRR13P4, RP13-75G22.1, RPS23P7, ARHGAP42P2, ARL6IP1P1, PKLR, EEF1B2P2, DPP3P1, NAP1L1P2,
HNRNPH1P3, RBMXP1, RP11-438O11.1, CDV3P1, RP11-142L4.3, MTHFD1P1, RP11-44N17.1, RP11-543E8.2, RPSAP31, RNF19BPY, BMI1P1, NPM1P52, CSNK2A3, AC108039.1, RP11-560G2.2, EEF1A1P16, RP5-836E8.1, RP11-343B5.1, RPL7AP38, RP11-388B24.4, RP11-400K9.2, RP11-92C4.4, RANP6, RP11-447H19.1, RPSAP25,
RP11-482L11.1, RPL21P6, RP4-785G19.2, VDAC1P11, RP11-313E4.1, KRT14, VDAC2P2, UBBP1, AHCYP8, EEF1A1P7, GAPDHP46, RP11-367O10.1, TGIF1P1, RP11-307I14.2, RPL18P13, OR7E162P, SDC4P, AC068137.13, RP5-837J1.1, EEF1A1P17, RP1-101G11.2, NUTF2P6, CCT5P1, RP11-672L10.5, RPL24P4,
UBBP4, RP11-730G20.2, ZFYVE9P1, SNRPGP8, NUCLEOLINP2, BTF3L4P3, RP11-795H16.2, EIF4BP6, KRT16P6, RPSAP11, RP6-204F4.2, HSP90AA5P, RP11-864N7.2, AC136616.1, CLUHP6, RPL4P4, KIF4B, EEF1A1P27, RP11-172C16.4, ACTN4P1, RFC3P1, NPM1P49, SDAD1P2, RP1-192P9.1, RPS4XP6,
RP11-558O12.1, CH17-53B9.2, RHBDF1P1, EIF1P4, RP11-37J13.1, RP11-88E18.1, RP11-18B16.1, GAPDHP63, VTI1BP1, RP11-567G24.1, RP4-800M22.1, PA2G4P1, RP3-486I3.4, PFN1P11, RP11-829H16.2, AC004899.3, BTF3P7, RP11-344L21.1, HSPD1P2, RAD23BP2, NCOR1P1, CSNK1A1L, C10orf53, RP11-241J12.3, NUTF2P7,
RP11-313I2.6, RP11-272G22.2, RPS23P4, FEN1P1, RP11-42O15.2, SUCLA2P3, GAPDHP44, RP11-138H8.4, HNRNPA3P16, RP3-510O8.3, OR8G2P, AC104131.1, TMCO5B, PTP4A1P2, CTC-512J14.7, PFN1P1, AC005795.1, TCEA1P3, DNAJA1P3, TUBB2BP1, FOXN3P1, RP4-580O19.2, FXYD6P1, RP11-126D17.1, AC004019.10,
RPS3AP22, BZW1P1, VDAC1P3, RP11-286B5.1, UBE2NL, RPL17P20, HSP90AA6P, AC008565.1, GAPDHP29, RP11-157J24.1, PCBP2P1, CTC-398G3.2, CCNQP3, SLC60A2P1, RP3-514P16.1, RPL34P33, RPS15AP25, RP11-561N12.1, PLD5, SHISA2, RP11-28P17.3, RP11-215P8.1, CTD-2061E19.1, EIF4A1P10, DDX10P2,
CTB-1I21.2, RP11-265G8.3, RP5-928E24.4, PTPN2P2, PABPC3, AHCYP5, PTPN20, RP11-416L21.2, RP11-380G5.3, RP4-791C19.1, CARD10, LEFTY1, RP11-512F24.1, C1QBPP2, RPS8P3, SUPT20HL2, NHSL1, ATP5PBP7, HNRNPA3P2, RP11-628J14.1, HNRNPA1L3, RP11-354K4.1, RPS4XP17, RP1-91J24.1, SHH,
VDAC1P2, AC009263.2, ACTBP11, ANK3, RP11-543B16.2, SLC3A1, RP11-72K17.1, RP11-328C8.2, LA16C-60G3.7, HSPD1P1, ELL2P1, PTBP1P, RP11-229A12.2, NECAP1P1, KCNA4, ANP32AP1, RP11-163G10.2, RP1-319M7.2, FGF8, MGA, GAPDHP65, RPL7L1P12, KAT7, SETP2, PKMP2

Transcription factor: ESRRB (estrogen related receptor beta)
